GO term: DNA replication, synthesis of primer
Species: Pseudomonas aeruginosa PAO1
Database: Gene Ontology annotations
Description: The synthesis of a short nucleotide polymer using one strand of unwound DNA as a template. The product is usually a RNA molecule between 4-15 nucleotides long that provides a free 3'-OH that can be extended by DNA-directed DNA polymerases. In certain conditions, for example in response to DNA damage, some primases synthesize a DNA primer.
Identifier: GO:0006269
Parent terms: is a RNA biosynthetic process; part of DNA-templated DNA replication
Aspect: biological process
Evidence codes: IBA biological aspect of ancestor; IEA electronic annotation

Genes annotated directly (3):
- dnaB (replicative DNA helicase): involved in, IEA
- dnaG (DNA primase): involved in, IEA; IBA
- PA2138 (multifunctional non-homologous end joining protein LigD): involved in, IBA
